RSPO1 (Homo sapiens): relations recorded in curated interaction databases

RSPO1 interacts with C1QBP (IntAct/BioGRID) [PMID 26186194, 28514442, 33961781]; CEP76 (IntAct/BioGRID) [PMID 26186194, 28514442, 33961781]; CHTOP (IntAct/BioGRID) [PMID 26186194, 28514442, 33961781]; COMT (IntAct) [PMID 32814053]; H1-5 (IntAct/BioGRID) [PMID 30021884]; H2BC18 (IntAct/BioGRID) [PMID 30021884]; HECTD3 (IntAct/BioGRID) [PMID 26186194, 28514442, 33961781]; LACRT (IntAct/BioGRID) [PMID 26186194, 28514442, 33961781]; LGR4 (DIP/BioGRID) [PMID 22575959, 24050775, 24165923, 24225776, 25504990, 29752411]; LGR5 (IntAct) [PMID 23809763]; LRP1B (BioGRID) [PMID 26186194]; RNF43 (BioGRID) [PMID 23756651, 25825523]; RSPO3 (IntAct) [PMID 21909076]; SORL1 (BioGRID) [PMID 26186194]; ZNF579 (IntAct/BioGRID) [PMID 26186194, 28514442]; ZNRF3 (IntAct/DIP/BioGRID) [PMID 22575959, 24050775, 24165923, 25504990, 29752411]; ZZEF1 (IntAct/BioGRID) [PMID 26186194, 28514442].
RSPO1 is in a complex with LGR5 (CORUM) [PMID 23756651]; RNF43 (CORUM) [PMID 23756651].